Gene set: Adrenoceptors
Species: Homo sapiens
Database: Enrichr library BioPlanet 2019
Set type: genes taking part in a curated pathway
Resource: https://tripod.nih.gov/bioplanet/

Genes (9):
ADRA2C, ADRB1, ADRA1A, ADRA1D, ADRA2B, ADRA2A, ADRB3, ADRA1B, ADRB2
